Organism: Mus musculus
Source: Gene Ontology annotations
Aspect: cellular component
Evidence codes: IDA direct assay; IEA electronic annotation; IEP expression pattern; ISO sequence orthology

Genes annotated directly (2):
- Olfm1 (olfactomedin 1): is active in, IDA (part of glutamatergic synapse; part of cerebral cortex) PMID:25218043; IDA (part of glutamatergic synapse; part of retina) PMID:25218043; IEP (part of glutamatergic synapse; part of cerebral cortex) PMID:25218043; IEP (part of glutamatergic synapse; part of retina) PMID:25218043
- Sarm1 (sterile alpha and HEAT/Armadillo motif containing 1): is active in, ISO; IEA

Further genes annotated to more specific terms (37):
- Ap2s1 (adaptor-related protein complex 2, sigma 1 subunit)
- Snap91 (synaptosomal-associated protein 91)
- Scrib (scribbled planar cell polarity)
- Ctnna2 (catenin alpha 2)
- Picalm (phosphatidylinositol binding clathrin assembly protein)
- Ppp1r9b (protein phosphatase 1, regulatory subunit 9B)
- Farp1 (FERM, ARH/RhoGEF and pleckstrin domain protein 1)
- C1qb (complement component 1, q subcomponent, beta polypeptide)
- Ap2b1 (adaptor-related protein complex 2, beta 1 subunit)
- Stxbp1 (syntaxin binding protein 1)
- Olfm2 (olfactomedin 2)
- Akap9 (A kinase anchor protein 9)
- Ctbp1 (C-terminal binding protein 1)
- Pde10a (phosphodiesterase 10A)
- Dgki (diacylglycerol kinase, iota)
- C1qa (complement component 1, q subcomponent, alpha polypeptide)
- Phb1 (prohibitin 1)
- Cyth2 (cytohesin 2)
- Rims1
- Tiam1 (T cell lymphoma invasion and metastasis 1)
- C1qc (complement component 1, q subcomponent, C chain)
- Fgf22 (fibroblast growth factor 22)
- Crkl (Crk like proto-oncogene, adaptor protein)
- Tenm2 (teneurin transmembrane protein 2)
- Nptx2 (neuronal pentraxin 2)
- Vwc2 (von Willebrand factor C domain containing 2)
- Cnksr2 (connector enhancer of kinase suppressor of Ras 2)
- Magi2 (membrane associated guanylate kinase, WW and PDZ domain containing 2)
- Dgkb (diacylglycerol kinase, beta)
- Fbxo2 (F-box protein 2)
- Nbea (neurobeachin)
- Dnajc6 (DnaJ heat shock protein family (Hsp40) member C6)
- Snap25 (synaptosomal-associated protein 25)
- Ap2m1 (adaptor-related protein complex 2, mu 1 subunit)
- Cyth1 (cytohesin 1)
- Rnf10 (ring finger protein 10)
- Stxbp5 (syntaxin binding protein 5 (tomosyn))

GO term: extrinsic component of synaptic membrane
The component of the synaptic membrane consisting of gene products and protein complexes that are loosely bound to one of its surfaces, but not integrated into the hydrophobic region.
Identifier: GO:0099243
Parent terms: is a extrinsic component of plasma membrane; part of synaptic membrane
Child terms with annotated genes: extrinsic component of presynaptic membrane (18); extrinsic component of postsynaptic membrane (25)
